# regulation of myotube differentiation (GO:0010830)

Organism: Mus musculus
Source: miEAA, GO Annotations indirect mature

microRNAs (13):
- mmu-miR-129-1-3p
- mmu-miR-129-2-3p
- mmu-miR-1896
- mmu-miR-19b-3p
- mmu-miR-2861
- mmu-miR-301b-3p
- mmu-miR-3064-5p
- mmu-miR-3085-3p
- mmu-miR-3087-3p
- mmu-miR-3110-5p
- mmu-miR-3470b
- mmu-miR-5125
- mmu-miR-9-5p
